Compound: DEXTROMETHORPHAN POLISTIREX
Species: Homo sapiens
Database: DGIdb

Targets (15):
- ABCB1 (ATP binding cassette subfamily B member 1): NCI
- CYP2D6 (cytochrome P450 family 2 subfamily D member 6 (gene/pseudogene)): DTC, FDA
- CYP3A4 (cytochrome P450 family 3 subfamily A member 4): NCI
- ERCC6 (ERCC excision repair 6, chromatin remodeling factor): NCI
- GCG (glucagon): NCI
- GRIN2A (glutamate ionotropic receptor NMDA type subunit 2A): inhibitor; ChEMBL
- GRIN2C (glutamate ionotropic receptor NMDA type subunit 2C): blocker; GuideToPharmacology
- GRIN3A (glutamate ionotropic receptor NMDA type subunit 3A): TEND, TdgClinicalTrial
- PHETA2 (PH domain containing endocytic trafficking adaptor 2): PharmGKB
- SEPTIN3 (septin 3): PharmGKB
- SIGMAR1 (sigma receptor chaperone 1): agonist; ChEMBL, GuideToPharmacology, TEND, TTD, TdgClinicalTrial
- SLC6A4 (solute carrier family 6 member 4): TTD
- SMDT1 (single-pass membrane protein with aspartate rich tail 1): PharmGKB
- TAS2R1 (taste 2 receptor member 1): agonist; GuideToPharmacology
- TBX21 (T-box transcription factor 21): NCI
